Organism: Canis lupus familiaris
Source: Gene Ontology annotations
Aspect: biological process
Evidence codes: IBA biological aspect of ancestor; IEA electronic annotation

Genes annotated directly (7):
- LOC119867725 (GTP-binding nuclear protein Ran-like): involved in, IBA
- A0A8I3NQX9: involved in, IBA; IEA
- NUP160 (nucleoporin 160): involved in, IBA
- XPO1 (exportin 1): involved in, IBA; IEA
- SDAD1 (SDA1 domain containing 1): involved in, IEA; IBA
- A0A8I3PA33: involved in, IBA; IEA
- RAN (RAN, member RAS oncogene family): involved in, IBA

Genes annotated directly: involved in, IEA (6):
A0A8I3MWH0, A0A8I3PQH9, MDN1, NMD3, NPM1, NUP88

GO term: ribosomal large subunit export from nucleus
The directed movement of a ribosomal large subunit from the nucleus into the cytoplasm.
Identifier: GO:0000055
Synonyms: ribosomal large subunit export from cell nucleus; ribosomal large subunit export out of nucleus; ribosomal large subunit transport from nucleus to cytoplasm; ribosomal large subunit-nucleus export
Parent terms: is a ribosomal subunit export from nucleus
